# glomerular mesangial cell development

Organism: Homo sapiens
Source: Gene Ontology annotations
Aspect: biological process
Evidence codes: IEA electronic annotation; IEP expression pattern

The process whose specific outcome is the progression of a glomerular mesangial cell in the kidney over time, from its formation to the mature structure.

Genes annotated directly (2):
- ACTA2 (actin alpha 2, smooth muscle): involved in, IEP PMID:17464107
- NOTCH1 (notch receptor 1): involved in, IEA

Further genes annotated to more specific terms (1):
PDGFB

Identifier: GO:0072144
Parent terms: is a epithelial cell development; is a mesangial cell development; part of glomerular mesangial cell differentiation
Child terms with annotated genes: metanephric glomerular mesangial cell development (1)
